# Lactose Intolerance

Organism: Homo sapiens
Source: PathWhiz, Enrichment Map gene sets

Genes (12):
ATP1A1 ATP1A2 ATP1A3 ATP1A4 ATP1B1 ATP1B2 ATP1B3 ATP1B4 FXYD2 LCT SLC2A2 SLC5A1

Identifier: PW000206
